GO term: regulation of double-strand break repair via homologous recombination
Species: Rattus norvegicus
Database: Gene Ontology annotations
Description: Any process that modulates the frequency, rate or extent of the error-free repair of a double-strand break in DNA in which the broken DNA molecule is repaired using homologous sequences.
Identifier: GO:0010569
Parent terms: is a regulation of DNA recombination; is a regulation of double-strand break repair
Regulates: regulates double-strand break repair via homologous recombination
Child terms with annotated genes: positive regulation of double-strand break repair via homologous recombination (45); negative regulation of double-strand break repair via homologous recombination (26)
Aspect: biological process
Evidence codes: IBA biological aspect of ancestor; IEA electronic annotation; ISO sequence orthology; ISS sequence or structural similarity

Genes annotated directly (7):
- Tex15 (testis expressed 15, meiosis and synapsis associated): acts upstream of or within, ISO | involved in, IEA; IBA
- Rtel1 (regulator of telomere elongation helicase 1): involved in, ISS; IBA; IEA; ISO
- Shld2 (shieldin complex subunit 2): involved in, IBA
- Setd2 (SET domain containing 2, histone lysine methyltransferase): involved in, IEA; ISO
- Shld3 (shieldin complex subunit 3): involved in, IEA
- Kdm1a (lysine demethylase 1A): acts upstream of or within, ISO
- Zfp365 (zinc finger protein 365): involved in, ISS; IBA; IEA

Genes annotated directly: involved in, ISO (6):
Ppp4r2 Usp51 Sirt6 Rad51ap1 Spidr Rad51

Genes annotated directly: involved in, ISS; ISO (4):
Chek1, Ppp4c, Rpa2, Terf2ip

Further genes annotated to more specific terms (66):
- Trrap (transformation/transcription domain-associated protein)
- Ercc6 (ERCC excision repair 6, chromatin remodeling factor)
- Uchl3 (ubiquitin C-terminal hydrolase L3)
- Rnf126 (ring finger protein 126)
- Actr2 (actin related protein 2)
- Fignl1 (fidgetin-like 1)
- Ruvbl2 (RuvB-like AAA ATPase 2)
- Ruvbl1 (RuvB-like AAA ATPase 1)
- Actb (actin, beta)
- Parpbp (PARP1 binding protein)
- Rif1 (replication timing regulatory factor 1)
- Khdc3 (KH domain containing 3, subcortical maternal complex member)
- Abl1 (ABL proto-oncogene 1, non-receptor tyrosine kinase)
- Ing3 (inhibitor of growth family, member 3)
- Pias4 (protein inhibitor of activated STAT, 4)
- Ubqln4 (ubiquilin 4)
- Fbh1 (F-box DNA helicase 1)
- Parp1 (poly (ADP-ribose) polymerase 1)
- Yeats4 (YEATS domain containing 4)
- Plk1 (polo-like kinase 1)
- Skp2 (S-phase kinase associated protein 2)
- Mad2l2 (mitotic arrest deficient 2 like 2)
- Helq (helicase, POLQ-like)
- Fus (Fus RNA binding protein)
- Ep400 (E1A binding protein p400)
- Blm (BLM RecQ like helicase)
- Vps72 (vacuolar protein sorting 72 homolog)
- Mbtd1 (mbt domain containing 1)
- C1qbp (complement C1q binding protein)
- Firrm (FIGNL1 interacting regulator of recombination and mitosis)
- Mrnip (MRN complex interacting protein)
- Morf4l2 (mortality factor 4 like 2)
- Smchd1 (structural maintenance of chromosomes flexible hinge domain containing 1)
- Crebbp (CREB binding lysine acetyltransferase)
- Klhl15 (kelch-like family member 15)
- Was (WASP actin nucleation promoting factor)
- Recql5 (RecQ like helicase 5)
- Tp53bp1 (tumor protein p53 binding protein 1)
- Kmt5a (lysine methyltransferase 5A)
- Csnk2a1 (casein kinase 2 alpha 1)
- Mrgbp (MRG domain binding protein)
- Radx (RPA1 related single stranded DNA binding protein, X-linked)
- Peli1 (pellino E3 ubiquitin protein ligase 1)
- Meaf6 (MYST/Esa1-associated factor 6)
- Wdr48 (WD repeat domain 48)
- Helb (DNA helicase B)
- Epc2 (enhancer of polycomb 2)
- Shld1 (shieldin complex subunit 1)
- Timeless (timeless circadian regulator)
- Wrap53 (WD repeat containing, antisense to TP53)
- Ooep (oocyte expressed protein)
- Prmt1 (protein arginine methyltransferase 1)
- Arid2 (AT-rich interaction domain 2)
- Kat5 (lysine acetyltransferase 5)
- Fancb (FA complementation group B)
- Rnf8 (ring finger protein 8)
- Cgas (cyclic GMP-AMP synthase)
- Atm (ATM serine/threonine kinase)
- Actl6a (actin-like 6A)
- Senp3 (SUMO specific peptidase 3)
- Dmap1 (DNA methyltransferase 1-associated protein 1)
- Brd8 (bromodomain containing 8)
- Morf4l1 (mortality factor 4 like 1)
- Hdgfl2 (HDGF like 2)
- Epc1 (enhancer of polycomb 1)
- Polq (DNA polymerase theta)
